# tetrahydrofolate metabolic process (GO:0046653)

Organism: Homo sapiens
Source: miEAA, GO Annotations indirect mature

microRNAs (258):
hsa-let-7a-5p hsa-let-7c-3p hsa-miR-1-3p hsa-miR-101-3p hsa-miR-106b-5p hsa-miR-10a-5p hsa-miR-122-3p hsa-miR-1234-3p hsa-miR-1237-3p hsa-miR-124-3p hsa-miR-1248 hsa-miR-125b-5p hsa-miR-1292-3p hsa-miR-1304-5p hsa-miR-1324 hsa-miR-134-3p hsa-miR-155-5p hsa-miR-15b-5p hsa-miR-16-5p hsa-miR-1827 hsa-miR-186-5p hsa-miR-1910-3p hsa-miR-1910-5p hsa-miR-1914-3p hsa-miR-192-5p
hsa-miR-193b-3p hsa-miR-203a-5p hsa-miR-204-3p hsa-miR-20b-3p hsa-miR-2114-5p hsa-miR-214-3p hsa-miR-215-5p hsa-miR-218-5p hsa-miR-219a-5p hsa-miR-224-3p hsa-miR-2276-5p hsa-miR-24-3p hsa-miR-2467-3p hsa-miR-25-3p hsa-miR-26b-5p hsa-miR-2861 hsa-miR-29c-3p hsa-miR-302c-5p hsa-miR-3064-3p hsa-miR-30a-3p hsa-miR-30a-5p hsa-miR-30b-5p hsa-miR-30c-5p hsa-miR-30d-3p hsa-miR-30d-5p
hsa-miR-30e-3p hsa-miR-30e-5p hsa-miR-3136-3p hsa-miR-3165 hsa-miR-3174 hsa-miR-3177-5p hsa-miR-3184-5p hsa-miR-3192-5p hsa-miR-326 hsa-miR-328-5p hsa-miR-330-5p hsa-miR-335-3p hsa-miR-34a-3p hsa-miR-34a-5p hsa-miR-34b-3p hsa-miR-34c-5p hsa-miR-3612 hsa-miR-3613-3p hsa-miR-3614-5p hsa-miR-3616-5p hsa-miR-3617-3p hsa-miR-3619-5p hsa-miR-3622b-5p hsa-miR-3668 hsa-miR-371a-5p
hsa-miR-371b-5p hsa-miR-372-5p hsa-miR-373-5p hsa-miR-382-5p hsa-miR-3929 hsa-miR-421 hsa-miR-423-3p hsa-miR-423-5p hsa-miR-425-3p hsa-miR-4257 hsa-miR-4265 hsa-miR-4271 hsa-miR-4277 hsa-miR-4278 hsa-miR-4282 hsa-miR-4291 hsa-miR-4296 hsa-miR-4302 hsa-miR-4314 hsa-miR-4322 hsa-miR-4428 hsa-miR-4433a-3p hsa-miR-4445-5p hsa-miR-4447 hsa-miR-4472
hsa-miR-4477a hsa-miR-4478 hsa-miR-4490 hsa-miR-449a hsa-miR-449b-5p hsa-miR-4533 hsa-miR-4537 hsa-miR-455-3p hsa-miR-4635 hsa-miR-4641 hsa-miR-4643 hsa-miR-4646-5p hsa-miR-4649-3p hsa-miR-4650-5p hsa-miR-4662a-3p hsa-miR-4670-3p hsa-miR-4687-5p hsa-miR-4695-5p hsa-miR-4715-3p hsa-miR-4716-3p hsa-miR-4722-5p hsa-miR-4725-3p hsa-miR-4726-3p hsa-miR-4747-5p hsa-miR-4763-5p
hsa-miR-4768-3p hsa-miR-4774-5p hsa-miR-4777-3p hsa-miR-4778-5p hsa-miR-4782-3p hsa-miR-484 hsa-miR-485-5p hsa-miR-486-3p hsa-miR-495-5p hsa-miR-500a-3p hsa-miR-500a-5p hsa-miR-501-3p hsa-miR-501-5p hsa-miR-502-3p hsa-miR-503-5p hsa-miR-508-3p hsa-miR-5192 hsa-miR-5194 hsa-miR-5196-5p hsa-miR-522-3p hsa-miR-548a-3p hsa-miR-548a-5p hsa-miR-548ab hsa-miR-548ad-5p hsa-miR-548ae-5p
hsa-miR-548aj-5p hsa-miR-548ak hsa-miR-548am-5p hsa-miR-548ao-5p hsa-miR-548ap-5p hsa-miR-548aq-5p hsa-miR-548ar-3p hsa-miR-548ar-5p hsa-miR-548as-3p hsa-miR-548as-5p hsa-miR-548au-5p hsa-miR-548av-5p hsa-miR-548ax hsa-miR-548ay-5p hsa-miR-548az-3p hsa-miR-548b-5p hsa-miR-548bb-5p hsa-miR-548c-3p hsa-miR-548c-5p hsa-miR-548d-5p hsa-miR-548e-3p hsa-miR-548f-3p hsa-miR-548f-5p hsa-miR-548g-3p hsa-miR-548g-5p
hsa-miR-548h-5p hsa-miR-548i hsa-miR-548j-5p hsa-miR-548k hsa-miR-548l hsa-miR-548n hsa-miR-548o-5p hsa-miR-548p hsa-miR-548w hsa-miR-548x-5p hsa-miR-548y hsa-miR-550b-3p hsa-miR-5584-3p hsa-miR-5585-5p hsa-miR-5588-3p hsa-miR-559 hsa-miR-568 hsa-miR-5683 hsa-miR-5696 hsa-miR-573 hsa-miR-576-3p hsa-miR-579-3p hsa-miR-582-5p hsa-miR-6134 hsa-miR-615-3p
hsa-miR-616-5p hsa-miR-619-5p hsa-miR-625-5p hsa-miR-627-5p hsa-miR-629-5p hsa-miR-636 hsa-miR-6499-3p hsa-miR-650 hsa-miR-6500-3p hsa-miR-6506-5p hsa-miR-6511a-5p hsa-miR-655-5p hsa-miR-664b-3p hsa-miR-665 hsa-miR-6732-5p hsa-miR-6734-5p hsa-miR-6735-3p hsa-miR-6738-5p hsa-miR-6746-5p hsa-miR-6766-3p hsa-miR-6771-5p hsa-miR-6780b-5p hsa-miR-6794-5p hsa-miR-6795-5p hsa-miR-6804-3p
hsa-miR-6805-5p hsa-miR-6808-5p hsa-miR-6839-3p hsa-miR-6840-3p hsa-miR-6844 hsa-miR-6868-3p hsa-miR-6880-5p hsa-miR-6884-5p hsa-miR-6885-5p hsa-miR-6887-5p hsa-miR-6893-5p hsa-miR-7107-5p hsa-miR-7109-5p hsa-miR-7114-5p hsa-miR-7155-3p hsa-miR-7160-5p hsa-miR-761 hsa-miR-7977 hsa-miR-8054 hsa-miR-8071 hsa-miR-8081 hsa-miR-8485 hsa-miR-9-5p hsa-miR-921 hsa-miR-922
hsa-miR-924 hsa-miR-92a-2-5p hsa-miR-92a-3p hsa-miR-93-3p hsa-miR-935 hsa-miR-937-5p hsa-miR-940 hsa-miR-99b-5p
